Organism: Pseudomonas aeruginosa PAO1
Source: Gene Ontology annotations
Aspect: biological process
Evidence codes: EXP inferred from experiment

Genes annotated directly (1):
- prpL: involved in, EXP PMID:29720526

GO term: symbiont-mediated suppression of host anti-inflammatory cytokine signaling
A process by which a symbiont inhibits or disrupts anti-inflammatory cytokine signaling in the host organism, either by disruption of production, sequesteration, or destruction of at least one component of the signaling pathway.  Anti-inflammatory cytokines include: interleukin (IL)-1, IL-4, IL-6, IL-10, IL-11, and IL-13. The host is defined as the larger of the organisms involved in a symbiotic interaction.
Identifier: GO:0141174
Synonyms: negative regulation by symbiont of host anti-inflammatory cytokine production; suppression by symbiont of host anti-inflammatory cytokine production
Parent terms: is a symbiont-mediated perturbation of host receptor-mediated signal transduction
